Organism: Rattus norvegicus
Source: Gene Ontology annotations
Aspect: cellular component
Evidence codes: ISO sequence orthology

Genes annotated directly (1):
- Serpina5 (serpin family A member 5): part of, ISO

GO term: protein C inhibitor-TMPRSS11E complex
A heterodimeric protein complex that contains protein C inhibitor (SERPINA5) and transmembrane protease serine 11E (TMPRSS11E); formation of the complex inhibits the serine protease activity of transmembrane protease serine 11E.
Identifier: GO:0036025
Synonyms: PCI-TMPRSS11E complex; plasma serine protease inhibitor-TMPRSS11E complex; protein C inhibitor-transmembrane protease serine 11E complex; serpin A5-TMPRSS11E complex; SERPINA5-TMPRSS11E complex
Parent terms: is a serine protease inhibitor complex
